W.aa
Caenorhabditis elegans, Alliance of Genome Resources curated wild-type expression

post-embryonic cell of pedigree W.aa

Identifier: WBbt:0007569
Parent terms: is a post-embryonic cell

Genes expressed here (1):
- pag-3 (Zinc finger protein GFI1 homolog pag-3): (Nematoda Life Stage, in situ reporter) PMID:9169852
